microRNA set: regulation of cytoskeleton organization (GO:0051493)
Species: Homo sapiens
Database: miEAA, GO Annotations indirect mature

microRNAs (678):
hsa-let-7b-5p, hsa-let-7c-5p, hsa-let-7e-5p, hsa-miR-1-3p, hsa-miR-101-3p, hsa-miR-103a-3p, hsa-miR-105-5p, hsa-miR-106a-3p, hsa-miR-106a-5p, hsa-miR-106b-3p, hsa-miR-106b-5p, hsa-miR-107, hsa-miR-10a-3p, hsa-miR-1178-5p, hsa-miR-1200, hsa-miR-1204, hsa-miR-1206, hsa-miR-122-5p, hsa-miR-1224-5p, hsa-miR-1228-3p, hsa-miR-1229-5p, hsa-miR-1233-5p, hsa-miR-1236-3p, hsa-miR-1236-5p, hsa-miR-1237-5p,
hsa-miR-124-3p, hsa-miR-124-5p, hsa-miR-1244, hsa-miR-1246, hsa-miR-1249-5p, hsa-miR-1253, hsa-miR-1255a, hsa-miR-1255b-5p, hsa-miR-125a-3p, hsa-miR-125b-5p, hsa-miR-1260b, hsa-miR-1262, hsa-miR-1265, hsa-miR-1267, hsa-miR-1268a, hsa-miR-1268b, hsa-miR-127-5p, hsa-miR-1275, hsa-miR-1277-5p, hsa-miR-128-3p, hsa-miR-1287-3p, hsa-miR-1289, hsa-miR-129-1-3p, hsa-miR-129-2-3p, hsa-miR-129-5p,
hsa-miR-1290, hsa-miR-1293, hsa-miR-1301-5p, hsa-miR-1303, hsa-miR-1306-5p, hsa-miR-1307-3p, hsa-miR-130a-3p, hsa-miR-130b-3p, hsa-miR-130b-5p, hsa-miR-132-3p, hsa-miR-132-5p, hsa-miR-1321, hsa-miR-1323, hsa-miR-1324, hsa-miR-134-5p, hsa-miR-1343-5p, hsa-miR-135a-5p, hsa-miR-137-3p, hsa-miR-138-1-3p, hsa-miR-138-5p, hsa-miR-139-5p, hsa-miR-142-3p, hsa-miR-142-5p, hsa-miR-143-3p, hsa-miR-143-5p,
hsa-miR-144-3p, hsa-miR-144-5p, hsa-miR-145-5p, hsa-miR-1470, hsa-miR-149-3p, hsa-miR-151a-5p, hsa-miR-151b, hsa-miR-154-3p, hsa-miR-155-5p, hsa-miR-15a-5p, hsa-miR-15b-5p, hsa-miR-16-5p, hsa-miR-17-3p, hsa-miR-17-5p, hsa-miR-181a-2-3p, hsa-miR-181a-3p, hsa-miR-181a-5p, hsa-miR-181b-2-3p, hsa-miR-181b-3p, hsa-miR-1827, hsa-miR-183-5p, hsa-miR-185-3p, hsa-miR-185-5p, hsa-miR-18a-5p, hsa-miR-18b-3p,
hsa-miR-18b-5p, hsa-miR-1908-5p, hsa-miR-1909-3p, hsa-miR-190a-3p, hsa-miR-190a-5p, hsa-miR-1910-3p, hsa-miR-1910-5p, hsa-miR-193a-3p, hsa-miR-193b-3p, hsa-miR-193b-5p, hsa-miR-194-5p, hsa-miR-195-5p, hsa-miR-196a-5p, hsa-miR-196b-5p, hsa-miR-197-3p, hsa-miR-197-5p, hsa-miR-1972, hsa-miR-199a-3p, hsa-miR-19a-3p, hsa-miR-19b-3p, hsa-miR-200b-3p, hsa-miR-200c-3p, hsa-miR-20a-5p, hsa-miR-20b-5p, hsa-miR-21-5p,
hsa-miR-2110, hsa-miR-2116-3p, hsa-miR-212-3p, hsa-miR-212-5p, hsa-miR-214-3p, hsa-miR-216a-3p, hsa-miR-216b-5p, hsa-miR-218-5p, hsa-miR-219b-3p, hsa-miR-223-5p, hsa-miR-224-3p, hsa-miR-224-5p, hsa-miR-2278, hsa-miR-2355-3p, hsa-miR-2355-5p, hsa-miR-2392, hsa-miR-23b-3p, hsa-miR-24-3p, hsa-miR-2467-5p, hsa-miR-25-3p, hsa-miR-26a-5p, hsa-miR-26b-5p, hsa-miR-27a-3p, hsa-miR-27b-3p, hsa-miR-27b-5p,
hsa-miR-28-5p, hsa-miR-296-3p, hsa-miR-297, hsa-miR-298, hsa-miR-301a-3p, hsa-miR-301b-3p, hsa-miR-302a-3p, hsa-miR-302b-3p, hsa-miR-302c-3p, hsa-miR-302d-3p, hsa-miR-302e, hsa-miR-302f, hsa-miR-30a-5p, hsa-miR-30b-5p, hsa-miR-30c-5p, hsa-miR-30d-5p, hsa-miR-30e-5p, hsa-miR-3120-3p, hsa-miR-3132, hsa-miR-3133, hsa-miR-3135b, hsa-miR-3145-3p, hsa-miR-3150a-3p, hsa-miR-3150b-3p, hsa-miR-3157-3p,
hsa-miR-3157-5p, hsa-miR-3160-3p, hsa-miR-3162-3p, hsa-miR-3163, hsa-miR-3165, hsa-miR-3166, hsa-miR-3167, hsa-miR-3175, hsa-miR-3177-5p, hsa-miR-3180, hsa-miR-3180-3p, hsa-miR-3183, hsa-miR-3184-5p, hsa-miR-3190-3p, hsa-miR-3196, hsa-miR-32-5p, hsa-miR-3202, hsa-miR-320a-3p, hsa-miR-320b, hsa-miR-324-3p, hsa-miR-328-3p, hsa-miR-328-5p, hsa-miR-329-3p, hsa-miR-335-5p, hsa-miR-342-3p,
hsa-miR-345-3p, hsa-miR-34a-5p, hsa-miR-34c-5p, hsa-miR-3605-5p, hsa-miR-3609, hsa-miR-3612, hsa-miR-3613-5p, hsa-miR-3614-3p, hsa-miR-3616-5p, hsa-miR-362-3p, hsa-miR-363-3p, hsa-miR-363-5p, hsa-miR-3652, hsa-miR-3658, hsa-miR-3662, hsa-miR-3666, hsa-miR-3667-3p, hsa-miR-367-3p, hsa-miR-367-5p, hsa-miR-3672, hsa-miR-3674, hsa-miR-3677-5p, hsa-miR-3679-3p, hsa-miR-3681-3p, hsa-miR-369-3p,
hsa-miR-371b-3p, hsa-miR-372-3p, hsa-miR-373-3p, hsa-miR-374a-5p, hsa-miR-374b-3p, hsa-miR-375-3p, hsa-miR-377-3p, hsa-miR-378a-3p, hsa-miR-378a-5p, hsa-miR-379-3p, hsa-miR-379-5p, hsa-miR-383-3p, hsa-miR-383-5p, hsa-miR-3908, hsa-miR-3915, hsa-miR-3925-5p, hsa-miR-3927-3p, hsa-miR-3927-5p, hsa-miR-3928-3p, hsa-miR-3928-5p, hsa-miR-3934-5p, hsa-miR-3936, hsa-miR-3941, hsa-miR-3944-5p, hsa-miR-411-3p,
hsa-miR-411-5p, hsa-miR-423-3p, hsa-miR-423-5p, hsa-miR-424-5p, hsa-miR-425-5p, hsa-miR-4252, hsa-miR-4253, hsa-miR-4261, hsa-miR-4264, hsa-miR-4269, hsa-miR-4271, hsa-miR-4279, hsa-miR-4284, hsa-miR-4286, hsa-miR-4287, hsa-miR-429, hsa-miR-4290, hsa-miR-4295, hsa-miR-4297, hsa-miR-4301, hsa-miR-4305, hsa-miR-4306, hsa-miR-4307, hsa-miR-4311, hsa-miR-4320,
hsa-miR-4324, hsa-miR-4325, hsa-miR-4420, hsa-miR-4423-5p, hsa-miR-4430, hsa-miR-4432, hsa-miR-4433a-3p, hsa-miR-4433b-5p, hsa-miR-4436b-3p, hsa-miR-4438, hsa-miR-4447, hsa-miR-4452, hsa-miR-4469, hsa-miR-4472, hsa-miR-4475, hsa-miR-4476, hsa-miR-4477b, hsa-miR-4483, hsa-miR-4487, hsa-miR-4488, hsa-miR-4489, hsa-miR-449a, hsa-miR-449b-3p, hsa-miR-4501, hsa-miR-4509,
hsa-miR-450a-2-3p, hsa-miR-4510, hsa-miR-4511, hsa-miR-4514, hsa-miR-451a, hsa-miR-451b, hsa-miR-4524a-5p, hsa-miR-4524b-3p, hsa-miR-4524b-5p, hsa-miR-4525, hsa-miR-4533, hsa-miR-454-3p, hsa-miR-454-5p, hsa-miR-455-3p, hsa-miR-4632-5p, hsa-miR-4638-5p, hsa-miR-4639-3p, hsa-miR-4643, hsa-miR-4644, hsa-miR-4646-3p, hsa-miR-4651, hsa-miR-466, hsa-miR-4661-3p, hsa-miR-4662a-5p, hsa-miR-4665-5p,
hsa-miR-4667-3p, hsa-miR-4675, hsa-miR-4679, hsa-miR-4684-5p, hsa-miR-4685-3p, hsa-miR-4687-5p, hsa-miR-4689, hsa-miR-4690-3p, hsa-miR-4690-5p, hsa-miR-4691-3p, hsa-miR-4691-5p, hsa-miR-4692, hsa-miR-4695-3p, hsa-miR-4695-5p, hsa-miR-4696, hsa-miR-4697-5p, hsa-miR-4698, hsa-miR-4701-3p, hsa-miR-4701-5p, hsa-miR-4703-3p, hsa-miR-4708-5p, hsa-miR-4722-5p, hsa-miR-4723-3p, hsa-miR-4723-5p, hsa-miR-4725-3p,
hsa-miR-4728-5p, hsa-miR-4731-3p, hsa-miR-4731-5p, hsa-miR-4735-3p, hsa-miR-4739, hsa-miR-4741, hsa-miR-4742-5p, hsa-miR-4744, hsa-miR-4753-3p, hsa-miR-4756-5p, hsa-miR-4761-3p, hsa-miR-4763-5p, hsa-miR-4764-3p, hsa-miR-4765, hsa-miR-4766-5p, hsa-miR-4768-3p, hsa-miR-4768-5p, hsa-miR-4770, hsa-miR-4772-5p, hsa-miR-4773, hsa-miR-4777-5p, hsa-miR-4779, hsa-miR-4784, hsa-miR-4786-5p, hsa-miR-4787-5p,
hsa-miR-4789-3p, hsa-miR-4793-3p, hsa-miR-4793-5p, hsa-miR-4795-5p, hsa-miR-4796-3p, hsa-miR-4799-5p, hsa-miR-4801, hsa-miR-483-5p, hsa-miR-487a-3p, hsa-miR-490-5p, hsa-miR-493-3p, hsa-miR-494-3p, hsa-miR-497-5p, hsa-miR-498-5p, hsa-miR-4999-5p, hsa-miR-499a-3p, hsa-miR-499b-3p, hsa-miR-5000-5p, hsa-miR-5001-3p, hsa-miR-5003-5p, hsa-miR-500a-3p, hsa-miR-501-5p, hsa-miR-5010-5p, hsa-miR-5011-5p, hsa-miR-502-5p,
hsa-miR-503-5p, hsa-miR-504-3p, hsa-miR-508-5p, hsa-miR-5089-5p, hsa-miR-511-3p, hsa-miR-512-3p, hsa-miR-513a-5p, hsa-miR-515-5p, hsa-miR-518d-5p, hsa-miR-518e-5p, hsa-miR-518f-5p, hsa-miR-5190, hsa-miR-5193, hsa-miR-5196-3p, hsa-miR-519a-3p, hsa-miR-519a-5p, hsa-miR-519b-3p, hsa-miR-519b-5p, hsa-miR-519c-3p, hsa-miR-519c-5p, hsa-miR-519d-3p, hsa-miR-519d-5p, hsa-miR-519e-5p, hsa-miR-520a-3p, hsa-miR-520a-5p,
hsa-miR-520b-3p, hsa-miR-520c-3p, hsa-miR-520c-5p, hsa-miR-520d-3p, hsa-miR-520e-3p, hsa-miR-520f-5p, hsa-miR-522-3p, hsa-miR-522-5p, hsa-miR-523-5p, hsa-miR-525-5p, hsa-miR-526a-5p, hsa-miR-526b-3p, hsa-miR-526b-5p, hsa-miR-539-5p, hsa-miR-541-3p, hsa-miR-541-5p, hsa-miR-543, hsa-miR-544b, hsa-miR-545-5p, hsa-miR-548ac, hsa-miR-548ae-3p, hsa-miR-548ah-3p, hsa-miR-548ah-5p, hsa-miR-548aj-3p, hsa-miR-548am-3p,
hsa-miR-548aq-3p, hsa-miR-548at-5p, hsa-miR-548bb-3p, hsa-miR-548c-3p, hsa-miR-548d-3p, hsa-miR-548e-5p, hsa-miR-548h-3p, hsa-miR-548j-3p, hsa-miR-548o-3p, hsa-miR-548x-3p, hsa-miR-548z, hsa-miR-549a-3p, hsa-miR-550a-3p, hsa-miR-552-3p, hsa-miR-5571-5p, hsa-miR-558, hsa-miR-5581-5p, hsa-miR-5582-3p, hsa-miR-5585-3p, hsa-miR-5589-5p, hsa-miR-5590-3p, hsa-miR-561-3p, hsa-miR-567, hsa-miR-5685, hsa-miR-5692a,
hsa-miR-5692b, hsa-miR-5692c, hsa-miR-5693, hsa-miR-5694, hsa-miR-5695, hsa-miR-5698, hsa-miR-5700, hsa-miR-573, hsa-miR-577, hsa-miR-578, hsa-miR-580-3p, hsa-miR-580-5p, hsa-miR-584-5p, hsa-miR-585-3p, hsa-miR-588, hsa-miR-595, hsa-miR-603, hsa-miR-608, hsa-miR-6085, hsa-miR-6088, hsa-miR-6127, hsa-miR-6129, hsa-miR-6130, hsa-miR-6132, hsa-miR-6133,
hsa-miR-615-3p, hsa-miR-619-5p, hsa-miR-625-3p, hsa-miR-625-5p, hsa-miR-636, hsa-miR-637, hsa-miR-639, hsa-miR-640, hsa-miR-646, hsa-miR-648, hsa-miR-6499-3p, hsa-miR-650, hsa-miR-6501-5p, hsa-miR-6502-3p, hsa-miR-6502-5p, hsa-miR-6504-3p, hsa-miR-6506-5p, hsa-miR-6509-5p, hsa-miR-6511a-5p, hsa-miR-6512-3p, hsa-miR-6512-5p, hsa-miR-6515-3p, hsa-miR-6516-5p, hsa-miR-654-5p, hsa-miR-658,
hsa-miR-660-3p, hsa-miR-663a, hsa-miR-665, hsa-miR-668-3p, hsa-miR-670-3p, hsa-miR-6715b-5p, hsa-miR-6720-5p, hsa-miR-6722-3p, hsa-miR-6731-5p, hsa-miR-6734-3p, hsa-miR-6735-5p, hsa-miR-6736-5p, hsa-miR-6741-3p, hsa-miR-6741-5p, hsa-miR-6744-5p, hsa-miR-6745, hsa-miR-6747-3p, hsa-miR-6752-5p, hsa-miR-6756-5p, hsa-miR-6758-5p, hsa-miR-676-5p, hsa-miR-6763-5p, hsa-miR-6766-5p, hsa-miR-6768-3p, hsa-miR-6769a-5p,
hsa-miR-6769b-3p, hsa-miR-6769b-5p, hsa-miR-6773-3p, hsa-miR-6774-5p, hsa-miR-6777-3p, hsa-miR-6778-3p, hsa-miR-6778-5p, hsa-miR-6779-3p, hsa-miR-6780b-5p, hsa-miR-6785-5p, hsa-miR-6786-3p, hsa-miR-6787-3p, hsa-miR-6787-5p, hsa-miR-6789-3p, hsa-miR-6790-3p, hsa-miR-6791-3p, hsa-miR-6792-3p, hsa-miR-6795-5p, hsa-miR-6797-5p, hsa-miR-6800-3p, hsa-miR-6800-5p, hsa-miR-6802-5p, hsa-miR-6805-5p, hsa-miR-6806-3p, hsa-miR-6807-5p,
hsa-miR-6808-3p, hsa-miR-6810-5p, hsa-miR-6813-5p, hsa-miR-6816-5p, hsa-miR-6817-3p, hsa-miR-6821-3p, hsa-miR-6823-5p, hsa-miR-6825-5p, hsa-miR-6828-5p, hsa-miR-6829-3p, hsa-miR-6831-5p, hsa-miR-6832-5p, hsa-miR-6833-3p, hsa-miR-6836-5p, hsa-miR-6837-3p, hsa-miR-6838-5p, hsa-miR-6840-3p, hsa-miR-6842-5p, hsa-miR-6845-3p, hsa-miR-6846-3p, hsa-miR-6846-5p, hsa-miR-6848-5p, hsa-miR-6849-3p, hsa-miR-6853-3p, hsa-miR-6853-5p,
hsa-miR-6856-3p, hsa-miR-6856-5p, hsa-miR-6857-5p, hsa-miR-6858-5p, hsa-miR-6859-3p, hsa-miR-6862-5p, hsa-miR-6864-3p, hsa-miR-6867-3p, hsa-miR-6867-5p, hsa-miR-6869-5p, hsa-miR-6870-3p, hsa-miR-6870-5p, hsa-miR-6873-3p, hsa-miR-6876-5p, hsa-miR-6879-5p, hsa-miR-6880-5p, hsa-miR-6883-3p, hsa-miR-6883-5p, hsa-miR-6884-3p, hsa-miR-6887-5p, hsa-miR-6888-5p, hsa-miR-6890-3p, hsa-miR-6892-5p, hsa-miR-6894-3p, hsa-miR-6894-5p,
hsa-miR-7-5p, hsa-miR-7106-3p, hsa-miR-7106-5p, hsa-miR-7110-3p, hsa-miR-7110-5p, hsa-miR-7111-3p, hsa-miR-7111-5p, hsa-miR-7113-3p, hsa-miR-7151-3p, hsa-miR-7151-5p, hsa-miR-7154-3p, hsa-miR-744-3p, hsa-miR-7515, hsa-miR-764, hsa-miR-765, hsa-miR-766-3p, hsa-miR-766-5p, hsa-miR-769-5p, hsa-miR-7703, hsa-miR-7843-5p, hsa-miR-7846-3p, hsa-miR-7847-3p, hsa-miR-7856-5p, hsa-miR-7973, hsa-miR-7976,
hsa-miR-802, hsa-miR-8055, hsa-miR-8057, hsa-miR-8063, hsa-miR-8065, hsa-miR-8071, hsa-miR-8084, hsa-miR-8085, hsa-miR-8485, hsa-miR-876-5p, hsa-miR-877-3p, hsa-miR-891a-3p, hsa-miR-892c-5p, hsa-miR-9-3p, hsa-miR-9-5p, hsa-miR-922, hsa-miR-92a-1-5p, hsa-miR-92a-2-5p, hsa-miR-92a-3p, hsa-miR-92b-3p, hsa-miR-93-5p, hsa-miR-939-5p, hsa-miR-942-3p, hsa-miR-944, hsa-miR-96-3p,
hsa-miR-96-5p, hsa-miR-98-5p, hsa-miR-99a-5p
